RBMS1 (Homo sapiens): relations recorded in MSigDB transcription factor motif sets

RBMS1 has its expression controlled by AR; BPTF; CDC5L; CEBPA; ESRRA; FOXO4; GCM1; HNF1A; HNF4A; HOXA3; LEF1; MAZ; MEIS1; NR2F2; NR3C1; PITX2; POU6F1; PPARA; REL; RELA; RORA; RREB1; SF1; SMAD1; SOX9.
RBMS1 has its expression controlled by SP1; STAT4; TCF3; YY1; ZBTB18; ZHX2; ZIC3.